Organism: Homo sapiens
Source: Enrichr library ARCHS4 TFs Coexp
Set type: genes whose expression correlates most with the named gene across public RNA-seq samples
Resource: http://amp.pharm.mssm.edu/archs4

Genes (299):
AHCTF1, RP3-437C15.1, LIN7A, TRAV6, SMARCC1, ZNF587B, G3BP2, KDM1A, RBM12, ESPL1, SF1, PHF13, MSH2, LIN28A, PCNA, POU5F1, RP5-1115A15.2, SETD1A, HECTD1, PRDM14, HNRNPL, CBS, ZNF322P1, TACC3, HASPIN,
SPATA2, PTBP1, NUFIP2, SLC44A5, KLHL15, TCOF1, URB2, HNRNPF, AMER1, MARS2, PROSER1, ARID3B, TRAV14DV4, LMNB1, CDCA2, HNRNPAB, EZHIP, CACYBPP1, XPO1, CHD8, ZSCAN10, BRD2, STK35, NSD1, ZNF407,
CHAF1A, JADE1, SMG7, NASP, CCT2, HNRNPC, RP11-697E2.9, PRPF8, NUP205, MSH6, ZBTB5, SERBP1, PABPC1, CTPS1, SINHCAF, PPM1D, MTOR, BUB1, AKIRIN1, DHX15, SMPD4, MCM2, ORC1, JPT2, FZD7,
ZNF649, TRIM71, PODXL, VRTN, HIC2, GRIK2, NONO, G3BP1, LTA, ANAPC1, XPO5, AURKA, NPM1, POM121C, DLGAP5, IGF2BP3, RNF34, CLDN6, DIDO1, MEIKIN, ARID1A, CBX2, KPNB1, WDHD1, ARHGAP19,
RP3-399J4.4, MYH10, APOL5, TIMELESS, CUL1, CHD4, NUDT21, RP11-106D4.3, RP11-768G7.1, NCAPG, CBL, IPO5, RPL7AP60, CDC25A, RP11-851M3.1, SIPA1L1, SRF, HSPD1, DHX9, CARM1, PARP1, HSP90AB1, SSRP1, RP11-10L12.2, PPP1CC,
PPP4R2, TBP, CNOT1, ZNF217, IL26, SRSF1, ZBTB33, SART3, EPRS1, SYNCRIP, CDCA5, PHC1, VN1R81P, FTSJ3, SEPHS1, HCFC1, SPINDOC, TRBV6-3, SEMA4D, CCR4, KIF2C, TOPBP1, SMARCD1, SFPQ, HNRNPA2B1,
RRP1B, NAA50, IL17F, SELENOI, NUTF2P2, LIG3, QRICH1, AC012358.4, CCNA2, MCM6, TTF2, IGF2BP1, EPHA1, MYBL2, MTA3, TCERG1, DNMT3B, ADNP2, HEATR1, PRUNE1P1, RAD54L, CECR2, GATAD2A, SLC7A3, CKAP5,
CHPF2, GRIA1, KIF4A, PCGF6, PP2D1, EARS2, WDR5, SETD1B, NT5CP1, DNMT1, ANKRD20A18P, POM121, MAPRE1, TICRR, RP11-182I10.2, RP11-119D9.4, PLA2G3, RCOR2, RPS3AP40, TUBBP5, HJURP, BUB1B, CDK12, TUBB8B, ZCCHC3,
HNRNPA1, ATXN1L, SLC26A9, TMPO, SIN3A, GLDC, CASK, HNRNPUL1, JARID2, RFWD3, PUM1, RNF4, PRKDC, RCC2, GJC1, BCOR, SF3A1, PPAT, GPHN, NOLC1, TENT5B, PAICS, YLPM1, SF3B3, L1TD1,
TRIM28, TRAV25, RCC1, FAM222B, HNRNPU, C13orf42, TUBB, ZNF398, EIF4ENIF1, PAXIP1, RAN, USP44, ADAMTS3, XRCC5, ZBTB12, ACIN1, TTLL4, EEF1A1, DDX21, SPAG5, SPDYE22P, HNRNPD, HEY2, PDCD11, GLULP5,
SLC16A1, DNMBP, ZFPM2, COMMD10, TEAD2, UBAP2L, SALL4, TRBV6-2, AEN, SALL2, LARP1, SUPT16H, TCF3, HNRNPA3, MCM4, ILF3, FOXL2, GTF3C4, NEMP1, GEMIN5, LRRN1, APELA, CSE1L, KHSRP, MEX3C,
LINGO4, LMNB2, NUP153, UBFD1, UNG, BOD1, CCNT1, PHC1P1, TET3, TMED11P, NSD2, CTC-412M14.5, RBPMS2, RNF38, CCL20, AC073415.2, RHEBL1, PLAGL2, PPRC1, PARD3, USP9X, LOC102724560, CRIPTO, NLRP9

Gene list: ZBTB39 human tf ARCHS4 coexpression
